RNA polymerase III core binding
Homo sapiens, Gene Ontology annotations

Binding to an RNA polymerase III core enzyme, a multisubunit eukaryotic nuclear RNA polymerase typically composed of seventeen subunits.

Identifier: GO:0000994
Parent terms: is a RNA polymerase core enzyme binding
Aspect: molecular function
Evidence codes: IBA biological aspect of ancestor

Genes annotated directly (1):
- MAF1 (MAF1 negative regulator of RNA polymerase III): enables, IBA
